# Insulin-Secreting Cells

Organism: Homo sapiens
Source: miEAA, miRWalk Organs mature

microRNAs (1):
- hsa-miR-9-5p
